TP53 Regulates Metabolic Genes R-HSA-5628897
Homo sapiens, Enrichr library Reactome 2022

Set type: genes taking part in a curated pathway
Resource: https://reactome.org/download-data

Genes (81):
AGO1, AGO2, AGO3, AGO4, AKT1, AKT2, AKT3, COX14, COX16, COX18, COX19, COX20, COX4I1, COX5A, COX5B, COX6A1, COX6B1, COX6C, COX7A2L, COX7B, COX7C, COX8A, CYCS, DDIT4, GLS2,
GNPDA1, GPX2, GSR, LAMTOR1, LAMTOR2, LAMTOR3, LAMTOR4, LAMTOR5, LRPPRC, MLST8, MOV10, MTOR, PRDX1, PRDX2, PRDX5, PRKAA1, PRKAA2, PRKAB1, PRKAB2, PRKAG1, PRKAG2, PRKAG3, PTEN, REXO2, RHEB,
RPTOR, RRAGA, RRAGB, RRAGC, RRAGD, RRM2B, SCO1, SCO2, SESN1, SESN2, SESN3, SLC38A9, SURF1, TACO1, TIGAR, TNRC6A, TNRC6B, TNRC6C, TP53, TP63, TSC1, TSC2, TXN2, TXNRD1, UBL4A,
YWHAB, YWHAE, YWHAG, YWHAH, YWHAQ, YWHAZ
